# CCDC169-SOHLH2 (CCDC169-SOHLH2 readthrough)

Organism: Homo sapiens
Source: ChEA3 tissue library, urinary
Content: genes co-expressed with the factor in samples of this tissue

Co-expressed genes (300):
RP11-364B14.3, FOXA3, IGFBPL1, TUBB, SV2A, TRBV26OR9-2, DHFRP1, HSDL1, MRPL10, CSTF2T, SLC27A6, CCDC92B, HMGB2, SLC16A1, GPR19, GNL3LP1, RPA1, PLRG1, ZC4H2, WDHD1, BUB1, CENPH, HSP90AB1, BTF3L4P2, ACAT2,
NCAPD2, RP11-463D19.2, SND1, ERCC2, LRIG1, UNG, TRIM37, MPP2, WBP11, RIMS3, ASB12, GPR176, SF3A3, BUB1B, ADD2, MAD2L2, KIF2C, RPL4, MSX2P1, STRAP, CHST10, SEPHS1, IGF2BP3, NUP93, SAE1,
CBX1, PLAAT1, PAICS, CCKBR, CLGN, TENM3, TMEM121B, RUMY4, FDFT1, MSH2, LRRC42, NELL2, FSD1, SLC29A1, DAXX, CHD1L, SLC10A4, MASTL, PPM1J, CIB2, ORC1, KPNA2, EEF2, IPO5, SKA3,
BTN1A1, CENPU, CDC25C, SALL2, ERH, CENPQ, USP39, XPO7, RUMY2, SNCB, CLP1, RAN, SCRN1, CAMKV, PSMD10, LRRC20, RP11-73M18.2, MMS19, TMEM74, BOD1, ARHGAP19, FAM209B, FAM131B, EEF1A1, CTD-2012J19.2,
CCT3, CDCA5, CCNB2, CDC23, RMI2, NUDT11, C4orf46, RP1-89D4.1, NALF2, ENOPH1, HSPE1-MOB4, RND2, XRCC6, SYNDIG1L, LARS1, RPS3, TEAD4, HMG20A, CKS1B, ILF2, MSANTD3-TMEFF1, SNRNP200, ZWILCH, STK26, SUPT16H,
SMARCD1, MAPRE1, ZBTB9, AP2B1, NME4, AC243734.1, CDCA8, RP11-554D14.2, NCAPH, CCNG1, PGAM1, PHGDH, PREP, DCLRE1B, CPNE9, RIMS4, ENO1, POLR3G, PUDP, CRYGEP, IMPDH2, FIG4, GTF2E1, ALKBH1, AGPAT5,
ESX1, RTCB, DDOST, KNSTRN, CCT5, MARS1, MRPL45, MTNAP1, ICMT, GH2, TRIM71, FBL, KDM1A, GET1P1, RHNO1, CCNA2, NUDT21, PHF13, RP11-1252D15.1, PHC1P1, PPIL1, GYG2, MND1, LINGO2, RNF220,
BCAT1, NTMT2, CCNJ, FADS1, IPO7, PHF5A, HNRNPC, SMARCA5, SPMAP2L, LMNB1, HMMR, PPP1CC, KIF20A, CKAP5, RDM1, API5, SQLE, JPH3, RAB39B, RP11-359E7.3, SSRP1, NLN, CCNB1, STEAP1B, CACNG7,
KIFC1, CDCA7L, CUTC, RAD51AP1, IGSF1, RNASEH1P1, PSMD1, PSMB4, EIF3D, FTLP12, NT5DC2, CDCA2, POC1A, DNMT3B, WDCP, PGK1, SLC2A3, PRMT5, ZDHHC22, TMEFF1, PPM1E, PPM1G, CCT7, LTA4H, TAF9,
SEC24C, ANP32A, USP44, NUDT5, OPRL1, ACLY, FOXM1, RUMY3, UCHL1, FEN1, MCM6, PTTG1, POLDIP3, SET, DCLRE1A, HAUS1, FADS2, TUBB8B, FKBP1B, ZBTB12, CDCA4, STIP1, ALDH18A1, ALDOC, PPT1,
TAFA3, CIAPIN1, TPI1, CDC6, WDR54, SOX2, UBQLN4, TAF5, SPINK2, MED20, FGFBP3, YME1L1, KARS1, SMN1, DLGAP5, EEF1G, CYP2A13, ACTR1A, RPL23AP97, WASF1, DDX50, ERAL1, LOC102724560, PSIP1, TUBG1,
ABCE1, HIRA, TAFA4, TXNDC12, TDRKH, KIF17, ATIC, VAT1, NDC1, RP11-251G23.2, ZBTB39, CFAP95, SMG8, HTR6, RPL23AP42, RIT2, OTX2, TARS1, AKIRIN1, NUSAP1, SPINDOC, HNRNPA1, RPL36A, B4GALT2, PHC1
